Organism: Homo sapiens
Source: Enrichr library Rummagene kinases
Set type: gene sets mined from supplementary tables of open-access papers
Resource: https://rummagene.com/

Genes (17):
ADSS1, BRF1, BTBD6, BUD31, COA8, FOXK1, GNA12, IVNS1ABP, MMD2, NAA30, NR2F6, PCNX4, PDAP1, PPM1A, SLC38A6, SMURF1, TTYH3

Set: PMC4348661-srep08748-s1.pdf-129-MARK3 MARK3
Study: PMC4348661
